Organism: Homo sapiens
Source: miEAA, miRTarBase mature

microRNAs (9):
hsa-miR-342-3p, hsa-miR-335-5p, hsa-miR-8485, hsa-miR-377-3p, hsa-miR-101-3p, hsa-miR-3120-3p, hsa-miR-30b-5p, hsa-miR-603, hsa-miR-324-5p

microRNA set: TRERF1
